Organism: Rattus norvegicus
Source: Gene Ontology annotations
Aspect: molecular function
Evidence codes: IBA biological aspect of ancestor; IDA direct assay; IEA electronic annotation; ISO sequence orthology

Genes annotated directly (4):
- Esr1 (estrogen receptor 1): enables, IBA; ISO
- Trim24 (tripartite motif-containing 24): enables, IEA; ISO
- Esrrg (estrogen-related receptor gamma): enables, IBA; ISO
- Esr2 (estrogen receptor 2): enables, IDA PMID:9600083; IBA; ISO

Genes annotated directly: enables, IBA (7):
Ar, Esrra, Esrrb, Nr3c1, Nr3c2, Nr6a1, Pgr

GO term: estrogen response element binding
Binding to an estrogen response element (ERE), a conserved sequence found in the promoters of genes whose expression is regulated in response to estrogen.
Identifier: GO:0034056
Synonyms: ERE binding
Parent terms: is a RNA polymerase II cis-regulatory region sequence-specific DNA binding
